Gene group: Lipid like receptors
Species: Homo sapiens
Database: HGNC gene groups
Identifier: HGNC group 201
Parent terms: subgroup of G protein-coupled receptors, Class A rhodopsin-like
Child terms with annotated genes: Cannabinoid receptors (CNR) (2); Free fatty acid receptors (FFAR) (4); Leukotriene receptors (6); Lysophosphatidic acid receptors (LPAR) (6); Sphingosine 1-phosphate receptors (S1PR1) (5); Prostaglandin receptors (9); Platelet activating factor receptor (PTAFR) (1)

Cannabinoid receptors (CNR) (2):
- CNR1 (cannabinoid receptor 1)
- CNR2 (cannabinoid receptor 2)

Free fatty acid receptors (FFAR) (4):
- FFAR4 (free fatty acid receptor 4)
- FFAR2 (free fatty acid receptor 2)
- FFAR3 (free fatty acid receptor 3)
- FFAR1 (free fatty acid receptor 1)

Leukotriene receptors (6):
- CYSLTR1 (cysteinyl leukotriene receptor 1)
- CYSLTR2 (cysteinyl leukotriene receptor 2)
- FPR2 (formyl peptide receptor 2)
- LTB4R (leukotriene B4 receptor)
- LTB4R2 (leukotriene B4 receptor 2)
- OXER1 (oxoeicosanoid receptor 1)

Lysophosphatidic acid receptors (LPAR) (6):
LPAR1, LPAR2, LPAR3, LPAR4, LPAR5, LPAR6

Sphingosine 1-phosphate receptors (S1PR1) (5):
S1PR1, S1PR2, S1PR3, S1PR4, S1PR5

Prostaglandin receptors (9):
PTGER4 PTGER1 PTGDR PTGIR PTGER3 PTGFR PTGDR2 TBXA2R PTGER2

Platelet activating factor receptor (PTAFR) (1):
- PTAFR (platelet activating factor receptor)
